Organism: Candidozyma auris
Source: Gene Ontology annotations
Aspect: biological process
Evidence codes: IEA electronic annotation

Genes annotated directly (1):
- B9J08_003720: acts upstream of or within, IEA

GO term: molybdate ion export from vacuole
The directed movement of molybdate ions out of the vacuole.
Identifier: GO:0090414
Parent terms: is a molybdate ion transport; is a vacuolar transmembrane transport
